Organism: Homo sapiens
Source: GTRD 20.06 (part 2 of 2)
Method: at least one ChIP-seq meta-cluster of the factor in the promoter, -1000 to +100 bp from the transcription start site

Bound genes, continued:
HSPD1, RBM22, SHARPIN, BKGD, AL158835.2, IRGQ, RNF13, EXTL2, IREB2, KDM4A, DARS1, RFX2, HMGXB3, INTS6, PMVK, EFCAB12, MT-ND4, ZNF526, RNF41, SIAE, DALRD3, STIP1, CTHRC1, GCDH, PHKG2,
IMP3, COQ10B, ENSG00000205794, SLC25A30, SGO2, DYRK3, ZC3H15, NUS1, SON, AC079305.3, CENPC, ENSG00000270673, ENSG00000241690, ARF3, RNF216, MRPL24, ZNF79, ENSG00000273345, LIMK1, FAM161A, PNKP, LINC00881, NUBPL, DCBLD2, ITSN1,
LINC02175, RASA1, DHODH, ZNF12, ENSG00000267751, ENSG00000198106, CCNK, SNX4, KATNAL1, LRRC14, ZNF34, MFSD6, NSMAF, CCDC32, POLR2M, JUND, GMCL1, ACVR1, ENSG00000279584, UBE2B, STAT2, WBP11, AC010336.1, PSMC3IP, PNPO,
NR1H2, TPST1, PPM1K-DT, PINX1, SLC1A5, LINC00886, GOPC, AC005736.2, ENSG00000253582, NUB1, PROCA1, H2BC7, MCM2, RDH14, ATP5MGP3, ATPAF2, TTC41P, ENSG00000186301, TTC39A, COPB2-DT, ALCAM, ITGA3, PLRG1, DACT3, EXOSC5,
ZNF3, DUSP1, NRDC, MAN2B1, ENSG00000255121, KRT7, TEPSIN, ISCA1, EXOSC2, USP24, ENSG00000204055, LOC124902453, ADGRF3, MAP2K7, KIFC1, ENSG00000253227, SRP9, VLDLR-AS1, ZNF184, ENSG00000267002, DNAJC2, CNDP2, AP2A1, ENSG00000214106, PARP2,
RBBP9, VWDE, TECPR1, ACIN1, GK5, SAP18, PDZPH1P, SUGT1P3, SHISA5, IL1B, TTI2, MAEA, ZNF224, SMURF1, ADAT2, AC005523.1, AC104123.1, ENSG00000271853, LOC124904769, SRF, TIMM17A, GABBR2, SLF1, UMAD1, GTF3C1,
ABCC5-AS1, RSRC2, UBTF, AC243571.2, RPS2, AL513314.1, LTAP1, CNKSR3, STAG3L4, MIR3934, NFX1, ZC3H10, AKAP11, NTRAS, POLG-DT, NDUFB5, SLPI, FTSJ3, NAP1L1, NUP88, ZNHIT1, SYVN1, LINC01411, PAM, LOC124900268,
PIP4K2B, NEK6, HINT2, AP1S2, TEX264, ZNF687, LOC124904546, BRCA1, BORCS5, AMPD2, AC084125.1, HMGB1P35, SPIN1, CORO6, RNF157-AS1, CACNA1A, CDYL, BOP1, TRIQK, GSE1, AC091212.1, TRMT112, HCFC1, ENSG00000272896, PAM16,
RPIA, NR2F1, ENSG00000224157, AIP, NOP16, UBFD1, ENSG00000278914, ENSG00000282988, NCAPD3, TBC1D23, PIPOX, DENND10, ENSG00000170919, ENSG00000169093, TDRD3, ENSG00000267174, LENG1, LPCAT3, DEPDC1B, FIS1, SEC1P, CLCC1, FRY, PMF1, HSPE1-MOB4,
FLVCR1-DT, PLEKHO2, LOC102723834, ZNF555, CHRNB1, ENSG00000248925, LPGAT1-AS1, DMKN, EIF5A2, MTG1, PIK3R2, FCHO2, BBS10, MICA, RTF2, KCNAB2, APTX, GCN1, PCNT, HMGB1, MTNAP1, KLHL24, INPP5A, CRY2, TGM2,
LINC02361, ENSG00000272916, CCDC167, PDP2, TRIM37, C1S, UQCRB, SEPTIN7P13, SLC30A10, SERAC1, ENSG00000279259, AKAP10, PNPLA8, FNIP1, ARGLU1, LINC00467, TMEM160, VRK2, LINC02135, LRRC63, SRI, KHDC4, RAP1GAP2-AS1, MON2, CCDC196,
ENSG00000258623, TMEM161A, TFRC, DDX39B-AS1, ENSG00000235497, H3C6, ZBTB10, KDM3A, ENSG00000273734, RHOA, SEC23B, TYRP1, GGCX, USP32, RPL35, RNU6ATAC32P, SETD5, CDC5L, ENSG00000139323, ZNF140, MCRIP2, ATF2, AC091820.2, MAML1, MT-TQ,
ENSG00000240790, PNRC1-DT, MAP1LC3A, S100A11, ENSG00000233483, PDAP1, SLC26A8, BSG, RAB5IF, C11orf91, ERICH1, SNRNP70, SNORA21, RGS9BP, NBR2, DYRK1A, IFI16, TSPYL4, RPS4XP16, PARD6B, ZNF561, MSI2, ENSG00000277809, PFDN6, EPHA2,
DCAF6, SLC25A35, SCAT2, FXR2, PRELID3B, BAHCC1, LINC02587, YDJC, LINC03033, ENSG00000275630, MIX23, SDCCAG8, MAP3K14, ATP1B3, AC064805.1, PFKFB2, NCBP2AS2, ENSG00000231170, NASP, SPIDR, LOC100996437, CLIC1, MSRA, ZNF239, IMPA1,
ENSG00000267905, MEA1, VTRNA1-3, HABP4, AIRIM, HRAT17, TTLL12, AL451085.1, RABGAP1L, TBC1D31, RCC1L, HOXC13, TADA1, ENSG00000188185, ENSG00000244573, ENSG00000229539, NFYA, SFR1, ATP5F1A, LNX2, INHBA, DNAJC27-AS1, ENSG00000228437, C10orf88B, RAB11FIP4,
PIGU, JAZF1, IPO4, GINS4, C7orf57, AC027644.3, ENSG00000254483, TCAF1, SUGT1, FRG1HP, PPP2R3C, EIF3H, R3HDM1, HOMEZ, CDK5P1, HMG20B, AMN1-AS1, SLC35E1, PEX2, LOC105371062, BIN1, RPL35AP29, ZC3H3, IARS1, RERE,
RPLP0, SEL1L2, TLE4, KAT7, ENSG00000244479, AL160408.4, MIR4470, NIBAN2, RPL13P5, ENSG00000229291, Z95114.4, RASSF4, AC010198.1, CASP9, CHLSN, SPAST, IFT122, DCK, ENSG00000268133, DNAJC5, AC010271.2, PDK2, COL4A2, PDP1, LOC105370047,
XPC, TUBD1, TMEM60, RPP30, TGFBR1, HIF1A, TRAPPC2B, FAM234A, SACK1G, ENSG00000234789, XRCC1, LBR, SYBU, POGLUT2, NME9, DDA1, MIR4799, PRMT9, CSE1L-DT, BRD8, SLC12A9, HSP90B1, KRT16, LMBRD2, AC138466.1,
PHKA1, ENSG00000231304, MAP1A, RBM27-POU4F3, NEDD9, UBTD1, PTAR1, NWD1, NECAB3, HCG20, AL353801.3, FAM117A, ACSL6, KBTBD2, LOC105370777, C1QBP, KLF13, FZD5, ENSG00000282381, MTR, GSAP, RNA5SP333, SUCO, ENSG00000224579, CYRIB,
H1-9P, CLVS1, RAPGEF6, NFE2L3, ME2, LXN, RUVBL1, ECT2, FNDC3A, SNORD118, ZNF138, SHC1, HEXIM1, ENSG00000224897, H2AC8, PMS2P4, S100A4, RIMOC1, WRNIP1, R3HDM2-DT, SAXO6, ARHGAP27, SHTN1, TFDP2, FAM86FP,
KLRK1, LMNA, CYB5D1, NXF1, CSNK1E, TCF19, ARAF, ORAI1, AL139035.1, EEF1GP4, FBXO9, NUDCD3, RPS27L, COPZ1, AC004817.3, TIMM44, FRMD8, RAB5C, ASPH, RRM2, EXOSC4, HSP90AB1, BCLAF1, RASGEF1C, STAG1-DT,
BRSK1, PSMB4, RALGDS, ARMC10, HNRNPA3, LAPTM4A, TMED1, R3HDM2, NSMF, ENKD1, LRRC27, STING1, HMGCS1, SNRPF, VMP1, TROAP, SERTAD3, ENSG00000260186, RSL1D1, SAMD4A, GNPTAB, ENSG00000259522, CDADC1, SNORD104, NRBF2,
SPAG1, ZNF324B, ENSG00000271380, APTR, PMF1-BGLAP, DDX59, LAMTOR5-AS1, TRIB1, DDX50, AC010654.1, PARP10, RALB, SNHG25, MRPS22, BICDL1, TRAF7, PHTF2, PSMB7, ARPC5, H2BC15, GPR156, KYAT3, GSTO2, ENSG00000255439, SAA2-SAA4,
NAA38, RPS5, TECR, XRN1, CHTOP, MVB12A, DCAF17, POLR2H, SDSL, CAND1, RSRC1, DGUOK, HBP1, AC090607.5, ATIC, WASF2, EMG1, RNF19A, LOC124901355, CITED4, AC025370.1, GMPS, ATF7IP, PAPLN, SPSB3,
SBDSP1, IBTK, UBXN11, ATP5PO, MILIP, MIR4522, LIAT1, AKAP1-DT, COL1A1, C11orf65, CLPP, CDK19, H2AC11, EMG1-1, AP001437.1, SOD1, ENSG00000254553, CDK13, LENG8-AS1, SKAP2, NADK2, GTF2H5, LOC105370532, CDC25C, ENSG00000283251,
DLX3, RPL19P14, NME1, TBC1D10B, TXNRD1, EPOR, ENSG00000256966, CC2D1B, HDGF, ZNF284, F11R, SIPA1L3, RC3H1-DT, PLCB2, EPRS1, CYP2AC1P, S100A12, DHRS4-AS1, ENSG00000260992, METTL15, AURKB, HSPB8, HMGCR, GAK, DNAJC10,
RUFY1, SLC7A7, FNBP4, DNAJC19, TRAK1, RPL35AP17, NOL6, AGK-DT, BCKDK, TSTD2, CACTIN, RPGRIP1L, AL807757.2, FDFT1, SPRYD7, BAX, CEP128, NCOA4, AFF4, NAT14, ZNF302, EXOC4, H2BC6, MRPL52, POM121,
DYNLT1, ATP2B4, RANBP3, ANO6, INTS2, ZNF714, MTRFR, RC3H2, SEC31A, SFXN2, ANXA6, ITGB3BP, ALDOC, TBC1D17, AC093512.1, RFC3, NME1-NME2, NUP107, AC092720.1, POT1, ATP6V1C1, RASL11B, DSTN, CEP170, DDX56,
ENSG00000234494, SLC45A4, PPP1R14B, LIMA1, ULBP2, SLC22A4, RAB29, PTK6, SF3B6, MBD1, HIBADH, ZNF101, AL359636.1, AC073957.1, PDCD6IP, TMED4, ASS1, SCAPER, ERI2, SLC2A8, ZFAND4, AL139161.1, AKT1S1, PPP1R15A, MEIS1,
ZNF263, C7orf25, ACTR1B, ENSG00000244167, SCOC, KIAA1586, AHCYL2, G3BP1, EN2, GOLIM4, POGLUT1, DCAF11, AP3D1, NAA16, TMED7, ILF3-DT, HCG25, CEP78, EML2-AS1, NDC1, RN7SL320P, CNTRL, PGP, TAX1BP1, KPNA4,
CIAO1, ZNF584, SLC35D4, MED12L, LOC101927687, PGRMC2, PXMP2, RDH10, BUB3, DRC10, HMGB2, IL17RC, SH2B2, ZNF488, TENT5C-DT, NUDT16L1, TRIM59, PRKCZ, NUP188, LINC03015, CHAMP1, LINC01485, MT-CO1, C2orf42, CFAP36,
GDAP2, ENSG00000277129, MCTP1, SMARCA2, ENSG00000253720, MYL6, SRP68, CFDP1, ASPSCR1, FBXL13, ENSG00000281010, ATOSB, ENSG00000272662, NCOA3, SUCLG1, LINC01270, CDH13, TK2, ENSG00000279086, ENSG00000250629, OTOF, PSMA3, TPCN1, INTS6-AS1, GLRX5,
ENSG00000272277, HS3ST3B1, ENSG00000133961, SIGMAR1, LNCOC1, ENTPD7, MIR638, ZNF250, SRC, ETAA1, TBL1XR1, ENSG00000234509, TOMM20, FA2H, LSM14B, RN7SL521P, COX14, SPTLC2, PLXNA4, PDCD6, ENSG00000196605, RUMY2, RHPN1-AS1, NAMPT, FAM111B,
SMNDC1, DNAAF8, SHOC2, SKA2, ENSG00000253133, KRT80, MRPS14, DBP, KDM2A, OPLAH, ATP2C1, LLGL2, BACC1, TPP2, PPA1, CYBRD1, FAM117B, GSK3B-DT, FASTK, CHCHD2, SNRPB, LOC105377134, BCL7B, MAD1L1, FTO,
RUBCN, MORN1, ESS2, NXN, METTL8, PRPF4, CSTF1, USF3, ANKS6, ADAM9, PLGRKT, TP53BP1, MICU2, TMTC3, FBXL17, SGK3, LINC02068, MCFD2, C20orf141, CSNK1A1, CARD8, EPB41L5, UBAP2L, LTV1, AGAP3,
PRDX5, LYRM7, P2RY12, PPP1R10, MAPK14, FAM110B, SEPTIN9, STARD3NL, MIR3178, VPS26B, ENSG00000245694, DEFB1, MBOAT7, ENSG00000232065, CARD14, SRSF3, FDPS, BTG1, ELF1, SOS2, MCC, ENAH, PHF20L1, LAX1, EIF2A,
DNAJC4, SP5, ADSS1, CCT3, MSANTD3, ESYT1, VAPA, ENSG00000258052, CCDC163, E2F8, CENPF, FGF1, ENSG00000237786, HACD1, MIR5093, ZNF484, FHIP1B, HOXA13, TOR1B, ENSG00000273062, ANK3, FAM24B, ARHGAP4, EAPP, TOMM5,
CCNE2, ENSG00000259641, ITGB5, FAM76A, ENSG00000271784, USP39, KIAA2012, RUSC1, TMEM184A, IL20RB, RNASEH2B, AL049794.2, MT-ND4L, RNU6ATAC11P, PSPH, TRAV22, TENT5B, UBP1, EXOC6B, DHX38, PSME3, NUAK2, C2CD3, PBXIP1, SERTAD2,
POLR2J4, RSPH1, ZNF862, MYL11, MCU, AC074032.1, ZBTB6, MACROD2, N4BP2L2, NKIRAS1, ANKRD27, RABGAP1L-DT, EPHB3, MTRF1L, KLHL7, ZNF706, SRRM2, MROH1, NUTF2, ORAI3, AC037486.1, IL6ST, MIR3912, MEFV, RHEBL1,
HIGD2A, ZNF776, ALAD, MRPL18, BORA, KLHL28, SCYL2, ALAS1, CRYBG2, NCAPG2, GFUS, STK38L, SCAF11, SLC25A24, FUZ, RCC1, AMPH, MRPL47, MTND3P9, CCDC18, ENSG00000253677, CNNM4, NDUFC1, JSRP1, TBL2,
TLE1, IMMT, SLC33A1, DPP9, LINC00680, LINC01089, H2AC15, TRIM24, LOC105369167, LINC01944, NME7, RDH13, CTSV, MT1X, C21orf58, TIA1, UQCRFS1-DT, NPLOC4, RPL27A, ENSG00000220412, GATAD2B, SLC16A13, EPB41L4A, PHPT1, HSP90AA1,
RCAN1, NKAIN4, DIXDC1, DOCK4, SRRM5, ANKRD50, LOC105373496, CCDC107, RBM12B, AKNA, ANKRA2, RNY4, AC009902.3, PDLIM7, N4BP1, SERINC4, ENSG00000234336, LOC105371430, ACAP2, ENSG00000274760, ZNF586, TRGV9, NRBP1, COXFA4, ZNF767P,
PPP2R5B, EARS2, DCAF15, MFSD1, TSNAX-DISC1, METTL16, SPATA4, PRELID2, RPL32P3, UQCRQ, S100A3, USP12, GALT, EMP1, ENSG00000260874, AF129075.2, CDKN2D, PPM1K, GBA1, SUOX, GSDMC, USP42, MRPS12, ARMC8, CACUL1,
EPS8L1, KDM6B, ENSG00000249085, PCNX3, CHRAC1, ATOSA, NDUFB9, GABPA, FICD, AL360268.1, CFAP144, KIF20A, TTC7A, SLC49A4, METTL13, SGTA, TEF, TNFSF13B, CDRT4, SLC39A11, PDCD2, VXN, FZD9, SUGCT, PLEKHM1P1,
SCNN1A, DNAAF3, ENSG00000115239, USP20, NVL, MTHFD1, FH, ANKRD54, KLHDC3, TYW1, PER1, ENSG00000272772, CIMIP6, FCRL4, SDHA, EMC6, DAAM1, TSPAN1, DYRK3-AS1, ZNF337-AS1, ALPK1, AC104506.1, VSIG10, TRIM38, AICDA,
LINC01011, AC073263.2, PON2, HSD17B8, ZNF565, BEST3, MYORG, PDXDC1, CTDSP2, TUBG1, SUCLA2, ENSG00000276185, TUFM, ENSG00000203804, CCAR1, MGST1, DTL, WDR3, DNAH11, NPM3, SLC11A2, ILF3, DNAJA1, LOC100419293, ENSG00000227702,
AC009812.1, HGH1, DCAF16, RPUSD3, CCM2, PSME3IP1, DIMT1, ZNF44, RSBN1L, POMT2, AC121761.2, ENSG00000235910, KNTC1, GFPT1, RPS11, PIP5K1C, LRRC74B, ENSG00000260148, UBE2D3, KRT8, TATDN1, PLK4, ZBTB41, AL592146.1, CSNK1G3,
RAB1B, AKT2, YOD1, VRK3, RNU7-27P, CFAP99, NEMF, CISH, CENPX, LINC01115, NAT10, NCEH1, RNASEH1-DT, ZSWIM8, SAP30L-AS1, RWDD1, GIHCG, FASTKD4, AC015819.2, CDK5RAP3, RFC2, SLC7A6, LOC100506474, RBM25, PSEN1,
SLC26A6, CD2BP2, SAXO5, INTS3, MTHFD2, ENSG00000255966, PLOD2, NOL4L, RHOBTB3, RTKN, CHAC2, SNX3, SRA1, TTC14-DT, AC006960.3, EIF4G1, B3GAT3, DCAF10, ZRANB3, UCK1, THAP9, DCUN1D5, ZNF527, WDR83, GTF2IRD1P1,
SEMA3A, ZNF571, LOC105372295, NCBP2, CAPRIN2, DHRS9, SAMD11, PRKRIP1, LURAP1L-AS1, VDAC3, ENSG00000250362, TM2D2, ZCCHC8, ZNF425, MT-TR, RMND5B, PNKD, RAD18, MIR4466, RAB1A, LGALS1, LOC124904795, TMEM127, SLC37A4, PANK2,
AL157813.1, MTG2, TPRA1, SNAPC1, CTNS, UBE2C, PIGB, ZBED3-AS1, H2AZ2-DT, GPBP1L1, PPP2R5A, GCSH, SPAAR, CATSPERG, NUBP2, MRPS27, IVD, KIFAP3, SPAG4, GAS2L3, ANAPC15, ENSG00000227589, ENSG00000283352, STK32C, MCM7,
ANKAR, HNRNPK, ANKRD1, WDR43, MCF2L2, CDCA8, CNOT3, ENSG00000248288, MRGBP, ZNHIT3, YIPF5, ARF6, YJU2B, RNVU1-22, SOX6, ENSG00000257433, AL392046.1, PIGF, ARHGAP26, ENSG00000227028, ALDOA, MAML2, LCP1, ZFP41, SLC27A1,
ZNF251, PAK2, SHKBP1, CNIH4, C3orf52, MATCAP2, NABP2, PHF3, AC127002.2, ACTG1P25, SUN2, POLR1E, SLC25A32, GPR19, USPL1, ATP6V0D1-DT, ENSG00000239969, SDR39U1, EMP3, MAP2K4, SCAMP4, GRAMD2B, DCAF8-DT, PEAK3, MIR933,
ZNF397, NCOA2, TSEN34, NUP50, ENSG00000247570, ADSS2, LRRC45, TTC8, AL139383.1, MIR550B1, FAM222A, SLC25A19, AIMP2, NAMPT-AS1, ENSG00000269476, XPNPEP1, CATSPERE, PARL, C1QTNF6, ENSG00000268744, LINC02026, OXR1, DSE, MT-CYB, ENSG00000213204,
BUD31, ZNF335, SREK1, KIAA0513, ENSG00000233975, ENSG00000258689, LAMB1, BPGM, GPAT3, LYST, TFB1M, SNAI3-AS1, ENSG00000273217, DHRS4L1, IRF3, WBP2, NPM1, ANKRD46, FARSB, ZNF277, PIK3R4, CD84, NUP50-DT, SLC4A7, EVI2A,
BRI3, TMTC2, TAF10, DDIT4, LMNB1-DT, ENSG00000268173, H2BC16P, PIGT, PACSIN2, KIAA0040, AMN1, PXN-AS1, FRMD3, ZFYVE28, LINC01111, PRDM1, ENSG00000228236, STX3, ZNF252P-AS1, ZNF229, ENSG00000251161, MRPL28, B4GALT4, PYM1, ATP8A1,
ENSG00000268858, PI4K2A, ARL2BP, RPA3, MIGA2, IKBIP, NCBP1, WFDC21P, GCC2, PEBP1, RARA, TTC14, CCS, RPS27A, DTD2, SRSF5, LINC02522, RFWD3, MZT1, COPB2, ENSG00000243440, TCTA, SLC9D1, TMX1, MYNN,
RNU4ATAC13P, TNIP1, PDK4, FBXL9P, ALKBH6, PIK3C3, NUCB1, MT-TW, C1D, GALNT10, AC114489.1, RMDN3, CD46, TCP1, MYO1E, CLN5, MAN1B1, SOCS5, FMC1, ENSG00000226604, SLC25A25, TMC1, DYNC1I2, ENSG00000280893, PSMC3,
ENSG00000277830, HNRNPL, SAP30L, SIX2, ENSG00000272645, ADH5, TUBB4B, KATNA1, CPNE4, SUPT16H, CAST, AC015802.5, C3orf36, CCDC159, RNU6-392P, TSPAN17, CCT6B, TUBG2, STAG3, PHLDA1, TPR, RNF130, ADAM12, MIEF2, FBXO16,
RPS29P10, LGALSL, AL353708.1, CDC6, ENSG00000267188, ANXA2, SLC25A39, HEATR5B, RSPH1-DT, MFSD12, MIR5695, ZCCHC24, RAP2B, ANKS3, HSPA1L, RPL7, SLC2A14, ENSG00000230309, NUCKS1, MBD2, SNORD13, RPL13A, TRAPPC9, ASB6, RNF38,
AL034374.1, CCHCR1, DHX16, RPL23AP66, AKR1D1, PITPNA, ENSG00000226472, SOS1, LINC01234, BCKDHA, AC092944.1, PDCD10, PDPR2P, CMTR2, TCERG1, ATG5, DSN1, HNRNPC, PLOD3, KLHL3, CHURC1, GIN1, EIF2AK1, LOC124900414, KBTBD6,
PSMB10, AP1S1, FYTTD1, RANBP10, INTS8, AC012508.2, NTAQ1, MR1, POLD2, PALS1, PRXL2B, PDXK, SHISA4, CIRBP, ENSG00000244541, ENSG00000283580, CRYZL1, NEK2-DT, IGF2BP3, PCGF1, ELAC2, LMBR1L, DCAF4, CA10, GRAMD1B,
MSH5, MKRN1, TRIT1, ENSG00000226133, PLEKHG2, ATF6B, TMEM69, AC009309.1, Z93930.2, C1orf35, VPS35, CROT, GCFC2, MRPL20-AS1, SLC71A3P, TMEM45A, ENSG00000256377, TOR2A, CTSL, BLCAP, RNF123, TTC27, TMEM52, SMG1P1, ENSG00000214439,
BTN2A1, MSRB1, PDE11A, TMEM209, MIR1293, ALKBH4, ENSG00000256632, NIBAN3, SNRPD2, ERCC2, MIR4754, SNORD12C, DGKA, ETF1, MYO10, MRPL32, MRPL17, VPS13A, DERL1, ENSG00000264920, PPME1, SPHK2, TMEM143, HOXB6, SWT1,
ZNF774, BLZF1, HMGA1, INVS, ANAPC5, EIF2AK3-DT, UBR5, RBMS1, BIVM, SEC61G-DT, SIGLEC1, GSK3B, GAS1, UGGT1, GTF3C2, SYS1-DBNDD2, ENSG00000258851, CSTA, ENSG00000258633, ABCF1, LINC03011, EML6, H2BC11, SDCBP2, TIMM10,
TMEM254, ARNT, COX6A1, ZNF530, MRPS28, ENSG00000250222, DHX37, STOML1, STAP2, TENT5C, AC097532.2, RAB14, SMC4, AL449266.1, FMC1-LUC7L2, SETDB1, CCDC87, SLC2A4RG, HMOX2, PHLPP1, SNX8, RPPH1, ENSG00000250247, NEMP1, TUSC1,
CLHC1, AC078929.1, ENSG00000273571, ENSG00000223473, S100A9, LINC02093, QPCTL, DZIP1L, GLIPR1L1, LINC02321, H2AC21, WDPCP, CENPA, CDR2, GTF3C2-AS2, TAX1BP3, ARL16, HP, VEZT, AASS, LINC01972, ENSG00000283208, NDRG2, LSM2, KIF16B,
NACA4P, IGFLR1, SEC61G, ABCC5, ATP5F1D, COP1, AMIGO3, NF2, AL512625.2, LCA5, GRHL2, ATP5MK, UBE2I

Factor: TET3 (tet methylcytosine dioxygenase 3)
